Disease: amyotrophic lateral sclerosis type 15
Species: Saccharomyces cerevisiae S288C
Database: Alliance of Genome Resources disease annotations
Description: An amyotrophic lateral sclerosis that has material basis in mutation in the UBQLN2 gene on chromosome X.
Identifier: DOID:0060206
Synonyms: ALS15; amyotrophic lateral sclerosis 15; amyotrophic lateral sclerosis 15, with or without frontotemporal dementia; UBQLN2-RELATED DISORDER
Parent terms: is a amyotrophic lateral sclerosis; is a frontotemporal dementia
Evidence codes: IEA electronic annotation; ISS sequence or structural similarity

Associated genes (1):
- DSK2 (ubiquitin domain-containing protein DSK2): implicated, ISS based on UBQLN2 (Hsa) PMID:37509182 | implicated via orthology, IEA based on UBQLN2 (Hsa), Ubqn (Dme)
